Organism: Homo sapiens
Source: Enrichr library Cancer Cell Line Encyclopedia
Set type: genes highly expressed in a cancer cell line relative to other lines
Resource: https://portals.broadinstitute.org/ccle/home

Genes (406):
DELEC1, MARCHF8, ABCD2, ABHD1, ACTN3, ADAM22, ADAMDEC1, ADAR, ADGRE1, ADGRG2, ADPRH, AEBP2, AFP, AHCYL1, AHCYL2, AHSG, AKAP6, ANG, ANGEL1, ANKRD2, ANKRD45, ANKS1B, ANO3, AOAH, APOL1,
APOL2, ARID5A, ARIH2OS, ARL8A, ARMH4, ARPP19, ATF3, ATF5, ATP2B4, ATP6V0A4, AXDND1, B4GALT1, BANK1, BATF3, BORCS6, BPGM, BRD10, C19orf81, C1orf54, C20orf141, C20orf204, C9orf72, CA10, CA9, CACNA1C,
CALHM5, CBX3P2, CCL1, CCL17, CCR7, CCT8L2, CD160, CD2, CD274, CD40, CD74, CD80, CD86, CD8A, CDC37L1, CDH26, CEP72, CES4A, CH25H, CHIT1, CHRNA6, CHST4, CISH, CLIC2, CMA1,
COL6A5, COL9A1, CORIN, CXCL10, CYP46A1, CYP4Z1, CYSLTR2, DAPK2, DAPP1, DCAF8, DENND1B, DNAH7, DNAH9, DNAI2, DNAI7, DNAJB5, DNAJC5B, DRC9, DTHD1, DUSP22, DZANK1, EAPP, EBI3, EDN2, EIF2AK1,
EIF4E3, ELK4, ENO3, ENPP2, ENPP3, ENTREP1, EPHA10, EPHB1, EQTN, ERC2, ERI1, EXOC2, EXOC8, FAM161B, FARS2, FAXC, FBXL17, FGGY, FHIT, FLVCR2, FRG2C, GAP43, GCSAM, GFI1, GLDC,
GPR132, GPR161, GPR18, GPR183, GPR34, GPR55, GRHL3, HERC3, HGF, HHAT, HHLA2, HLA-DOA, HLA-DPB1, HLA-DQA1, HLA-DQB1, HOPX, HOXB13, IFT54, IGF1, IGKC, IKZF3, IL10RA, IL13, IL1R2, IL21R,
IL26, IL2RA, IL2RB, IL3RA, IL4, IL4I1, IL5RA, IL9, ILDR1, ING1, INTS12, INTS3, IRF4, ISX, ITGAX, ITK, JAK2, JAK3, JMJD4, JMY, JPH4, KCNC4, KCNE2, KCNJ2, KCNJ2-AS1,
KCTD11, KDM3A, KDM4C, KIF5A, KLHDC7B, KLHL12, KLHL14, KLHL32, KRT75, KRTAP5-9, KSR2, L3MBTL4, LAMA2, LCE3D, LGI1, LINC00158, LINC00184, LINC00460, LINC00588, LINC01588, LINGO2, LOC100127974, LOC100128361, LOC100129250, LOC100130275,
LOC100130856, LOC100131733, LOC100132356, LOC100287558, LOC100288152, LOC100499194, LOC100505474, LOC100505500, LOC100505609, LOC100505619, LOC100505710, LOC100505828, LOC100505890, LOC100506030, LOC100506059, LOC100506216, LOC100506469, LOC100506606, LOC100506851, LOC100507173, LOC126536, LOC200261, LOC285286, LOC285548, LOC339788,
LOC339894, LOC440356, LOC441869, LOC541472, LOC643355, LOC648691, LOC731424, LOC731789, LOH12CR2, LORICRIN, LRRC4C, LRRTM2, LRSAM1, LSP1, LTA, LTBP4, LY9, M1AP, MAK, MAML2, MAP3K20-AS1, MBL2, MCOLN2, MINAR1, MIR155HG,
MIR210HG, MIR29C, MIR497HG, MMP20, MRAP2, MS4A15, MS4A6E, MSC, MSH4, MTTP, MYBPC2, MYO3B, MYOM2, NAPSA, NAPSB, NCALD, NCF2, NEBL, NFKB2, NFXL1, NOD1, NPAS3, NR5A2, NTRK2, NTRK3,
NUDT9P1, NYAP2, ODAD1, OPCML, OR3A1, OR52A1, P2RY12, P2RY13, PACRG, PAPLN, PAPOLG, PARP15, PAX9, PCAT19, PCDH19, PCNX1, PDCD1LG2, PDE4B, PDGFRA, PER1, PIK3R6, PIWIL2, PLCL1, PLGRKT, PLPP6,
PNLIPRP3, POU1F1, POU2AF3, PPP1R12B, PRG4, PRTG, PSORS1C1, PTH2R, PTPRO, PTPRR, RAB29, RALGAPA2, RANBP3L, RBBP9, RBM19, RBM34, RCAN2, REPS2, REXO6P, RFX5, RGS1, RGS13, RGS9, RHEBL1, RIC1,
RLN1, RNF208, RNF213, RNF38, RP1, RYR3, SAMD3, SEC16B, SEC24A, SERPINB9, SH2D1A, SH3GL2, SHKBP1, SIGLEC10, SIGLECL1, SIM1, SIRT4, SIT1, SLAMF1, SLC26A4, SLC41A1, SMAD5-AS1, SMARCAL1, SNAP47, SOCS1,
SOCS3, SP140, SPARCL1, SPATA6L, SPIB, SPX, ST8SIA4, SYTL3, TBC1D22B, TBC1D32, TBX19, TDRKH, TFEC, THEMIS, TIGIT, TIMP4, TMEM100, TMEM132B, TMEM143, TMPRSS11B, TNFRSF11A, TNFRSF9, TNN, TRAC, TRAF1,
TRAFD1, TRAJ41, TRANK1, TRAV26-2, TRAV30, TRAV34, TRDC, TRDV3, TRERF1, TRIM46, TRIM69, TTC32, TVP23A, TXLNB, U2AF1L4, UBASH3A, UBE2Z, UPK1A, VWA5B1, WDR48, WHRN, XRN1, ZBED10P, ZBTB32, ZBTB46,
ZBTB5, ZC3H11A, ZFYVE1, ZNF654, ZNF671, ZNF691

Gene set: SUPHD1 HAEMATOPOIETIC AND LYMPHOID TISSUE
